Relations of Homo sapiens THAP10 in MSigDB transcription factor motif sets, through Pathway Commons

THAP10 has its expression controlled by ELK1; ETS1; GABPB1; LEF1; PTF1A.